TFE3 (transcription factor binding to IGHM enhancer 3)
Homo sapiens, ChEA3 tissue library, ovary

Content: genes co-expressed with the factor in samples of this tissue

Co-expressed genes (300):
ST3GAL4, ECE1, ELK1, OCRL, CSGALNACT1, CYB5R3, CHST3, TCAF1, SLC6A6, PORCN, UBE2FP1, CHST7, KLHL4, TAB3, ZFAND5, CTB-50E14.5, CD99, PRKAR2B, SLC46A3, UGP2, FKBP5, DHCR24, HPCAL4, RP11-155G14.5, SRPX,
SLC47A1, RAB11FIP3, NR5A2, TOX2, DCAF12L2, MAP1LC3B, TMEM200A, APPL2, ACADVL, PTGES, DUSP5P1, ATP1A1, PLP1, CITED1, ELOVL5, PTGS2, NT5C1A, WI2-1896O14.1, RTL9, GPC1, ENTPD6, AVPI1, KIF13B, RP11-1113L8.2, HSD11B1,
VAT1, SFRP5, TNFSF11, AC013461.1, ACSL4, FHOD3, MBOAT4, DPYSL3, SMARCA1, C3orf36, PRRG1, MAP3K5, WASF1, GREB1L, FDX1, RHOB, AMOTL1, MCL1, CITED2, NPTX2, IL6ST, RP11-364B14.3, OSMR, GASK1B, HSD3B2,
FNDC4, OTUD5, GREB1, FUT4, RPL17P46, CCDC69, RDX, CMAS, PRKCA, ALDH3A2, SUN2, SPHKAP, PTPN9, TMEM184B, RP11-815D16.1, TMEM229A, HIF1A, TBL1X, SLCO2A1, RAB11FIP5, NUDT16, MGARP, INHA, SEMA3A, THBS4,
FLNB, TOM1L2, UBA1, USP13, CUL4B, RP5-1055C14.6, SCARB1, GPAT3, PACS1, TECRL, MYO1B, GNA12, GRB14, FOSB, STAR, VCF1, FDXR, FLVCR2, LCN9, DPY19L2P5, AQP2, GRIPAP1, PHF10, GATA6, ZEB2,
MARVELD1, GLDN, PXYLP1, TMEM37, AP2B1, RTL6, SERPINE2, CYP51A1P2, RP11-809N8.5, SORBS2, ADAMTS9, PTP4A1, TMEM229B, SCML2P2, JUN, FGFBP2, DENND5A, GATA4, MTCO1P39, ARHGAP20, RP11-217F16.1, PRKCH, NPY2R, ZNF275, HS2ST1,
OSGIN1, PRKX, CSDC2, PI4K2A, GYS1, RAB20, ARL2BP, SRF, PTCD2P2, ITPR1, ACAN, TCAF2P1, PER1, TBC1D9B, LRRC8A, JCAD, HSD3BP1, PANX1, CLCN6, PLA2G4A, ZNF189, NOMO1, HSD17B1, GAPDHP74, RP1-229K20.5,
TCEAL3, CST2, BNIP3L, MORF4L2, RUNX2, ZCCHC14, MFSD6, ALAD, AADAC, CYP11A1, CCKBR, MTMR2, WIPF3, HSPG2, NECAB2, PACSIN2, PTPRN, AOC3, GALNT2, ADORA2BP1, PEG3, PCSK6, TGM4, PWWP3B, SPOCD1,
RP11-12D5.2, SMAD3, GPC6, RPL21P133, FHIP1B, HDC, CPM, ERCC2, AC110754.3, FOS, MRO, KLF6, PCNX1, PRR14, PTPRH, TMEM150C, RHOU, C2CD2, TMEM164, CAMK1, MRTFA, KDM5C, NOBOX, FLRT2, SCD,
NAGLU, NAP1L4, HK1, WDR44, EGR1, RP11-3B12.4, DIRAS3, SLC41A1, HSPB3, SRRM2, GNS, ADIPOR2, RAPGEF4, SDK1, LPL, OXSR1, ANXA6, AREG, AC068134.10, AOC2, RNF10, NKAIN1, NREP, GRIN2C, TRAM2,
HMGCR, ARHGAP6, ACE2, FXR2, PITPNA, MEIS3P2, SEPTIN6, BICD1P1, CCBE1, NR4A1, GSTA4, CELA2B, SYN1, SFXN3, RP11-343C2.11, P3H2, RGL1, MPP1, TEKTIP1, MOCOS, PLIN3, FRMD8, NTS, SIMC1, KCTD8,
SERINC3, GRAMD1B, RP11-446H18.1, MBTPS1, MRAP, LINGO2, BMP3, PLEKHH1, ABHD12, CYP2AB1P, LDLR, INPP1, C11orf96, RP5-874C20.8, RP11-266L9.6, PCBP1, TMX4, WBP2, JADE1, FOSL2, RP11-498D10.8, NDFIP1, C1orf141, PAM, TTLL12
